Disease: calvarial doughnut lesions with bone fragility
Species: Xenopus laevis
Database: Alliance of Genome Resources disease annotations
Description: An osteochondrodysplasia that is characterized by low bone mineral density, multiple spinal and peripheral fractures beginning in childhood, and sclerotic doughnut-shaped lesions in the cranial bones.
Identifier: DOID:0080721
Synonyms: calvarial doughnut lesions-bone fragility syndrome; calvarial doughnut lesions with bone fragility with or without spondylometaphyseal dysplasia; CDL; familial doughnut lesions of skull
Parent terms: is a osteochondrodysplasia
Evidence codes: IEA electronic annotation

Associated genes (2):
- sgms2.S (sphingomyelin synthase 2 S homeolog): implicated via orthology, IEA based on SGMS2 (Hsa)
- sgms2.L (sphingomyelin synthase 2 L homeolog): implicated via orthology, IEA based on SGMS2 (Hsa)
